# positive regulation of cytokine production

Organism: Rattus norvegicus
Source: Gene Ontology annotations
Aspect: biological process
Further genes annotated only to more specific terms: 464
Evidence codes: IBA biological aspect of ancestor; IEA electronic annotation; IEP expression pattern; IMP mutant phenotype; ISO sequence orthology; ISS sequence or structural similarity

Any process that activates or increases the frequency, rate or extent of production of a cytokine.

Genes annotated directly (22):
- Nr3c1 (nuclear receptor subfamily 3, group C, member 1): involved in, IMP PMID:24321216
- Rgcc (regulator of cell cycle): acts upstream of, ISO
- LOC134486712 (platelet glycoprotein 4-like): involved in, IMP PMID:20075072
- Casp1 (caspase 1): acts upstream of or within, ISO | involved in, IMP PMID:17384935; ISS; ISO
- Agtr2 (angiotensin II receptor, type 2): involved in, IMP PMID:19033105
- Il21 (interleukin 21): involved in, IBA; ISO
- Il10ra (interleukin 10 receptor subunit alpha): involved in, IMP PMID:29084866
- Clec4e (C-type lectin domain family 4, member E): involved in, ISO; ISS PMID:18776906
- Src (SRC proto-oncogene, non-receptor tyrosine kinase): involved in, IMP PMID:19736311
- Il15 (interleukin 15): involved in, IBA
- Cd36l1 (CD36 molecule like 1): involved in, IMP PMID:20075072
- Ly96 (lymphocyte antigen 96): involved in, IMP PMID:21849156
- Irf3 (interferon regulatory factor 3): involved in, IMP PMID:20670634
- Lep (leptin): involved in, IEP PMID:19922787
- Optn (optineurin): involved in, IMP PMID:28776281
- Cd14 (CD14 molecule): involved in, IMP PMID:12046090; IBA
- Mir21 (microRNA 21): acts upstream of, ISO
- Il33 (interleukin 33): involved in, IBA
- Lurap1 (leucine rich adaptor protein 1): involved in, IBA; ISO
- Cd36 (CD36 molecule): involved in, IMP PMID:20075072
- Tnfsf4 (TNF superfamily member 4): involved in, IBA
- Tlr2 (toll-like receptor 2): acts upstream of or within, ISO | involved in, IEA

Genes annotated directly: involved in, IEA (16):
- Cd160 (CD160 molecule)
- Cd276 (Cd276 molecule)
- Fadd (Fas associated via death domain)
- Hilpda (hypoxia inducible lipid droplet-associated)
- Hspd1 (heat shock protein family D (Hsp60) member 1)
- Hspd1l1 (heat shock protein family D (Hsp60) member 1 like 1)
- Il18 (interleukin 18)
- Nfam1 (NFAT activating protein with ITAM motif 1)
- Nod1 (nucleotide-binding oligomerization domain containing 1)
- Ripk2 (receptor-interacting serine-threonine kinase 2)
- Tlr1 (toll-like receptor 1)
- Tlr10 (toll like receptor 10)
- Tlr5 (toll-like receptor 5)
- Tlr6 (toll-like receptor 6)
- Tlr7 (toll-like receptor 7)
- Tlr8 (toll-like receptor 8)

Genes annotated directly: involved in, IEA; ISO (17):
Adra2a, Agpat1, Agpat2, Agtr1a, Bcl10, C1qtnf3, Ccdc88b, Ceacam20, Crtam, Glmn, Il17f, Il1a, Irak3, Sting1, Tlr9, Tnf, Txk

Genes annotated directly: involved in, ISO (13):
- Clec4a (C-type lectin domain family 4, member A)
- Cadm1 (cell adhesion molecule 1)
- Lgals5 (galectin 5)
- S100a13 (S100 calcium binding protein A13)
- Ifng (interferon gamma)
- Clec5a (C-type lectin domain containing 5A)
- Mif (macrophage migration inhibitory factor)
- Itk (IL2-inducible T-cell kinase)
- Kat2a (lysine acetyltransferase 2A)
- Havcr2 (hepatitis A virus cellular receptor 2)
- Agt (angiotensinogen)
- Ins2 (insulin 2)
- Mir182 (microRNA 182)

Genes annotated directly: involved in, ISS; IEA; ISO (6):
Batf, Card9, Ereg, Il10, Pla2r1, Sod1

Genes annotated directly: involved in, ISS; ISO (7):
- Scamp5 (secretory carrier membrane protein 5)
- Clec9a (C-type lectin domain containing 9A)
- Arfgap2 (ARF GTPase activating protein 2)
- Ptger4 (prostaglandin E receptor 4)
- Fgr (FGR proto-oncogene, Src family tyrosine kinase)
- Eif2ak2 (eukaryotic translation initiation factor 2-alpha kinase 2)
- Htr2b (5-hydroxytryptamine receptor 2B)

Genes annotated directly: acts upstream of or within, ISO (17):
- Igsf7 (immunoglobulin superfamily, member 7)
- Panx1 (Pannexin 1)
- Cd300c2 (CD300C molecule 2)
- Il36g (interleukin 36, gamma)
- Syk (spleen associated tyrosine kinase)
- P2rx7 (purinergic receptor P2X 7)
- Slc11a1 (solute carrier family 11 member 1)
- Peli1 (pellino E3 ubiquitin protein ligase 1)
- Igsf7l1 (immunoglobulin superfamily, member 7 like 1)
- Wnt3a (Wnt family member 3A)
- Gata3 (GATA binding protein 3)
- Tmf1 (TATA element modulatory factor 1)
- Il36b (interleukin 36, beta)
- Wnt5a (Wnt family member 5A)
- Dlk1 (delta like non-canonical Notch ligand 1)
- Cd209d (CD209d molecule)
- Il36a (interleukin 36, alpha)

Identifier: GO:0001819
Synonyms: up regulation of cytokine production; up-regulation of cytokine production; upregulation of cytokine production
Parent terms: is a regulation of cytokine production; is a positive regulation of gene expression; is a positive regulation of multicellular organismal process
Regulates: positively regulates cytokine production
Child terms with annotated genes: positive regulation of cytokine production involved in immune response (78); positive regulation of vascular endothelial growth factor production (31); positive regulation of type I interferon production (89); positive regulation of chemokine production (87); positive regulation of connective tissue growth factor production (1); positive regulation of granulocyte macrophage colony-stimulating factor production (13); positive regulation of type II interferon production (81); positive regulation of interleukin-1 production (84); positive regulation of interleukin-10 production (47); positive regulation of interleukin-12 production (48); positive regulation of interleukin-13 production (15); positive regulation of interleukin-15 production (1); positive regulation of interleukin-16 production (1); positive regulation of interleukin-17 production (26); positive regulation of interleukin-18 production (9); positive regulation of interleukin-2 production (39); positive regulation of interleukin-21 production (2); positive regulation of interleukin-22 production (1); positive regulation of interleukin-23 production (7); positive regulation of interleukin-3 production (2); positive regulation of interleukin-4 production (27); positive regulation of interleukin-5 production (13); positive regulation of interleukin-6 production (126); positive regulation of interleukin-8 production (66); positive regulation of type III interferon production (1); positive regulation of transforming growth factor beta production (23); positive regulation of fibroblast growth factor production (6); positive regulation of platelet-derived growth factor production (2); positive regulation of interleukin-33 production (1); positive regulation of cytokine production involved in inflammatory response (33); positive regulation of glial cell-derived neurotrophic factor production (2); positive regulation of macrophage colony-stimulating factor production (3); positive regulation of tumor necrosis factor superfamily cytokine production (137); positive regulation of endothelin production (3)
